cytoplasmic microtubule
Xenopus laevis, Gene Ontology annotations

Any microtubule in the cytoplasm of a cell.

Identifier: GO:0005881
Parent terms: is a microtubule; part of cytoplasm
Child terms with annotated genes: axonemal microtubule (8)
Aspect: cellular component
Evidence codes: IEA electronic annotation; ISS sequence or structural similarity

Genes annotated directly (4):
- arl3.S (ARF like GTPase 3 S homeolog): located in, ISS
- clmp.L (CXADR-like membrane protein L homeolog): located in, IEA
- kif2c.S (kinesin family member 2C S homeolog): colocalizes with, ISS
- tmem214.L (transmembrane protein 214 L homeolog): located in, ISS

Further genes annotated to more specific terms (8):
- cimip2c.S (ciliary microtubule inner protein 2C S homeolog)
- pierce1.S (piercer of microtubule wall 1 S homeolog)
- ift70a.S (intraflagellar transport 70a S homeolog)
- tekt4.S (tektin 4 S homeolog)
- cimip2b.S (ciliary microtubule inner protein 2B S homeolog)
- nme7.L (NME/NM23 family member 7 L homeolog)
- cfap126.L (cilia and flagella associated protein 126 L homeolog)
- cfap20.S (cilia and flagella associated protein 20 S homeolog)
